Organism: Homo sapiens
Source: Human Phenotype Ontology gene annotations

Genes with this phenotype in their diseases (14):
- OCA2 (OCA2 melanosomal transmembrane protein): Oculocutaneous albinism type 2 (ORPHA:79432, frequent)
- C1QTNF5 (C1q and TNF related 5): Late-onset retinal degeneration (ORPHA:67042, occasional)
- COL18A1 (collagen type XVIII alpha 1 chain): Knobloch syndrome 1 (OMIM:267750, 5/12)
- MITF (melanocyte inducing transcription factor): coloboma, osteopetrosis, microphthalmia, macrocephaly, albinism, and deafness (OMIM:617306, 1/2)
- DCT (dopachrome tautomerase): oculocutaneous albinism type 8 (OMIM:619165, 2/2)
- BLOC1S3 (biogenesis of lysosomal organelles complex 1 subunit 3): Hermansky-Pudlak syndrome 8 (OMIM:614077)
- CHRDL1 (chordin like 1): isolated congenital megalocornea (OMIM:309300, 8/8)
- MC1R (melanocortin 1 receptor): Oculocutaneous albinism type 2 (ORPHA:79432, frequent)
- CPAMD8 (C3 and PZP like alpha-2-macroglobulin domain containing 8): anterior segment dysgenesis 8 (OMIM:617319, 3/4)
- ADAMTSL4 (ADAMTS like 4): ectopia lentis et pupillae (OMIM:225200, 5/10)
- HPS6 (HPS6 biogenesis of lysosomal organelles complex 2 subunit 3): Hermansky-Pudlak syndrome 6 (OMIM:614075, 3/4)
- HPS5 (HPS5 biogenesis of lysosomal organelles complex 2 subunit 2): Hermansky-Pudlak syndrome 5 (OMIM:614074, 4/4)
- LRMDA (leucine rich melanocyte differentiation associated): oculocutaneous albinism type 7 (OMIM:615179, 9/9)
- BLOC1S5 (biogenesis of lysosomal organelles complex 1 subunit 5): Hermansky-Pudlak syndrome 11 (OMIM:619172, 2/2)

Phenotype: Iris transillumination defect
Transmission of light through the iris as visualized upon slit lamp examination or infrared iris transillumination videography. The light passes through defects in the pigmentation of the iris.
Identifier: HP:0012805
Parent terms: is a Abnormal iris pigmentation
